Organism: Homo sapiens
Source: Harmonizome dataset GO Biological Process Annotations 2015
Set type: biological process

Genes (93):
ACKR2 ADAM10 ADAM9 AIF1 ANXA3 AZU1 BATF BATF2 BATF3 CAMK4 CCL3 CCL5 CD86 CD93 CHGA CLU CPLX2 CRTC3 CSF1 CSF2 CX3CR1 CXCL8 CXCR2 CXCR4 DCSTAMP
DHRS2 DOCK2 EDN2 F2RL1 FCER1G FOXP1 HMGB1 HYAL2 IL13 IL4 IRF4 JMJD6 JUN KIT KMT2E LAT LAT2 LBP LCP2 LTBR MILR1 MRGPRX2 MT1G MYO1F NDRG1
NOTCH2 PI4K2A PIK3CD PIK3CG PLA2G3 PREX1 PRG3 PRKCD PRKCE PSEN1 PYCARD RASGRP1 RBPJ RELB RHOH S100A12 S100A13 SBNO2 SLC11A1 SLC7A2 SNCA SPACA3 SPI1 STX11 STXBP2
STXBP3 SYK TGFB1 TGFBR2 TICAM1 TLR1 TLR2 TLR3 TLR4 TLR7 TLR8 TNFSF9 TRAF6 TYROBP UBD VAMP2 VAMP7 VAMP8

Set: myeloid leukocyte activation
A change in the morphology or behavior of a myeloid leukocyte resulting from exposure to an activating factor such as a cellular or soluble ligand. (Gene Ontology, GO_0002274)
Link: http://amigo.geneontology.org/amigo/term/GO:0002274
